Radial ray agenesis
Homo sapiens, Enrichr library Rare Diseases AutoRIF Gene Lists

Set type: genes associated with a disease
Resource: https://amp.pharm.mssm.edu/geneshot/

Genes (63):
- ADNP (activity dependent neuroprotector homeobox)
- AGA (aspartylglucosaminidase)
- ARSA (arylsulfatase A)
- ARSL (arylsulfatase L)
- BAD (BCL2 associated agonist of cell death)
- BCR (BCR activator of RhoGEF and GTPase)
- BMP4 (bone morphogenetic protein 4)
- BRCA1 (BRCA1 DNA repair associated)
- CAST (calpastatin)
- CFAP251 (cilia and flagella associated protein 251)
- CFAP43 (cilia and flagella associated protein 43)
- CFAP44 (cilia and flagella associated protein 44)
- COL15A1 (collagen type XV alpha 1 chain)
- COL2A1 (collagen type II alpha 1 chain)
- DNAH1 (dynein axonemal heavy chain 1)
- DOLK (dolichol kinase)
- EFTUD2 (elongation factor Tu GTP binding domain containing 2)
- FANCA (FA complementation group A)
- FANCB (FA complementation group B)
- FANCC (FA complementation group C)
- FGG (fibrinogen gamma chain)
- GAN (gigaxonin)
- GHRH (growth hormone releasing hormone)
- GJA1 (gap junction protein alpha 1)
- HOXD13 (homeobox D13)
- HP (haptoglobin)
- KCNB1 (potassium voltage-gated channel subfamily B member 1)
- LAMA4 (laminin subunit alpha 4)
- LCT (lactase)
- LEMD3 (LEM domain containing 3)
- LMBR1 (limb development membrane protein 1)
- LRP2 (LDL receptor related protein 2)
- LRP5 (LDL receptor related protein 5)
- LRP6 (LDL receptor related protein 6)
- MSC (musculin)
- NF1 (neurofibromin 1)
- NPS (neuropeptide S)
- NTM (neurotrimin)
- PLP1 (proteolipid protein 1)
- POLE (DNA polymerase epsilon, catalytic subunit)
- POLL (DNA polymerase lambda)
- PTEN (phosphatase and tensin homolog)
- RAD51C (RAD51 paralog C)
- RBM8A (RNA binding motif protein 8A)
- RECQL4 (RecQ like helicase 4)
- RHD (Rh blood group D antigen)
- RRAS (RAS related)
- SALL1 (spalt like transcription factor 1)
- SALL4 (spalt like transcription factor 4)
- SEM1 (SEM1 26S proteasome subunit)
- SHH (sonic hedgehog signaling molecule)
- SHOX (SHOX homeobox)
- STAT3 (signal transducer and activator of transcription 3)
- STRADA (STE20 related adaptor alpha)
- TBX3 (T-box transcription factor 3)
- TBX5 (T-box transcription factor 5)
- TWIST1 (twist family bHLH transcription factor 1)
- UNG (uracil DNA glycosylase)
- WNT10B (Wnt family member 10B)
- WNT3 (Wnt family member 3)
- WNT4 (Wnt family member 4)
- WNT5A (Wnt family member 5A)
- WNT7A (Wnt family member 7A)
